GO term: cytoskeleton-nuclear membrane anchor activity
Species: Homo sapiens
Database: Gene Ontology annotations
Description: The binding activity of a molecule that brings together a cytoskeletal protein or protein complex and a nuclear membrane lipid or membrane-associated protein, in order to maintain the localization of the cytoskeleton at a specific location of the nuclear membrane.
Identifier: GO:0140444
Synonyms: cytoskeletal protein-nuclear membrane adaptor activity; cytoskeletal protein-nuclear membrane anchor activity; cytoskeleton nuclear membrane anchor activity; nuclear membrane-cytoskeleton anchor activity
Parent terms: is a protein-membrane adaptor activity
Aspect: molecular function
Evidence codes: IBA biological aspect of ancestor; IDA direct assay; IEA electronic annotation; NAS non-traceable author statement

Genes annotated directly (6):
- AKAP6 (A-kinase anchoring protein 6): enables, IBA
- SUN1 (Sad1 and UNC84 domain containing 1): enables, IDA PMID:18396275; IEA
- SUN2 (Sad1 and UNC84 domain containing 2): enables, IDA PMID:18396275; IEA
- SYNE1 (spectrin repeat containing nuclear envelope protein 1): enables, IDA PMID:18396275; IBA; IEA
- SYNE2 (spectrin repeat containing nuclear envelope protein 2): enables, IDA PMID:18396275; IBA; IEA
- SYNE3 (spectrin repeat containing nuclear envelope family member 3): enables, IDA PMID:18396275

Complexes and other annotated entities (12):
- LINC complex, SUN1-KASH5 variant: enables, NAS PMID:33393904
- LINC complex, SUN1-KASH6 complex: enables, NAS PMID:38291267
- LINC complex, SUN1-SYNE1 variant: enables, NAS PMID:22632968
- LINC complex, SUN1-SYNE2 variant: enables, NAS PMID:22632968
- LINC complex, SUN1-SYNE3 variant: enables, NAS PMID:22632968
- LINC complex, SUN1-SYNE4 variant: enables, NAS PMID:22632968
- LINC complex, SUN2-KASH5 variant: enables, NAS PMID:22632968
- LINC complex, SUN2-KASH6 complex: enables, NAS PMID:38291267
- LINC complex, SUN2-SYNE1 variant: enables, NAS PMID:22632968
- LINC complex, SUN2-SYNE2 variant: enables, NAS PMID:22632968
- LINC complex, SUN2-SYNE3 variant: enables, NAS PMID:22632968
- LINC complex, SUN2-SYNE4 variant: enables, NAS PMID:22632968
